microRNA set: CALB2
Species: Homo sapiens
Database: miEAA, NPInter mature

microRNAs (33):
- hsa-miR-1205
- hsa-miR-1252-5p
- hsa-miR-1267
- hsa-miR-130b-3p
- hsa-miR-16-2-3p
- hsa-miR-188-3p
- hsa-miR-195-3p
- hsa-miR-20b-3p
- hsa-miR-214-3p
- hsa-miR-223-3p
- hsa-miR-3160-3p
- hsa-miR-367-3p
- hsa-miR-378a-3p
- hsa-miR-378b
- hsa-miR-378c
- hsa-miR-422a
- hsa-miR-4254
- hsa-miR-4291
- hsa-miR-487b-3p
- hsa-miR-501-3p
- hsa-miR-502-3p
- hsa-miR-515-3p
- hsa-miR-556-3p
- hsa-miR-558
- hsa-miR-579-3p
- hsa-miR-584-5p
- hsa-miR-623
- hsa-miR-635
- hsa-miR-653-5p
- hsa-miR-664a-3p
- hsa-miR-670-3p
- hsa-miR-761
- hsa-miR-873-5p
